Organism: Saccharomyces cerevisiae S288C
Source: Gene Ontology annotations
Aspect: biological process
Evidence codes: IGI genetic interaction; IMP mutant phenotype; IPI physical interaction

Genes annotated directly (4):
- CRF1 (Crf1p): involved in, IMP PMID:15620355; IPI with FHL1 PMID:15620355
- SRB2 (Srb2p): involved in, IMP (part of cellular response to nutrient levels) PMID:18604275; IMP (part of cellular response to chemical stimulus) PMID:18604275
- FHL1 (Fhl1p): involved in, IMP PMID:15620355; IGI with IFH1 PMID:7785326
- GCN4 (amino acid starvation-responsive transcription factor GCN4): involved in, IMP (part of cellular response to nutrient levels) PMID:21183953

GO term: negative regulation of ribosomal protein gene transcription by RNA polymerase II
Any process that decreases the frequency, rate or extent of the synthesis of RNA from ribosomal protein genes mediated by RNA polymerase II.
Identifier: GO:0010688
Synonyms: negative regulation of ribosomal protein gene transcription from RNA polymerase II promoter
Parent terms: is a negative regulation of transcription by RNA polymerase II; is a regulation of ribosomal protein gene transcription by RNA polymerase II
